Senior-Loken syndrome 6
Xenopus tropicalis, Alliance of Genome Resources disease annotations

A Senior-Loken syndrome characterized by the association of nephronophthisis resulting in end-stage renal disease in the second decade of life with retinal degeneration that has material basis in homozygous mutation in the NPHP6 gene on chromosome 12q21.

Identifier: DOID:0061280
Synonyms: SLSN6
Parent terms: is a Senior-Loken syndrome
Evidence codes: IEA electronic annotation

Associated genes (1):
- cep290 (centrosomal protein 290): implicated via orthology, IEA based on CEP290 (Hsa)
